regulation of protein stability
Aspergillus nidulans FGSC A4, Gene Ontology annotations

Any process that affects the structure and integrity of a protein, altering the likelihood of its degradation or aggregation.

Identifier: GO:0031647
Parent terms: is a regulation of biological quality
Child terms with annotated genes: protein stabilization (6)
Aspect: biological process
Evidence codes: IBA biological aspect of ancestor

Genes annotated directly: involved in, IBA (10):
ANIA_02072, ANIA_02267, ANIA_02507, ANIA_03711, ANIA_05186, ANIA_06164, ANIA_06354, ANIA_07422, creB, ubp16

Further genes annotated to more specific terms (6):
ANIA_01654 ANIA_01780 ANIA_02051 csnA hsp60 hsp90
